Organism: Candida albicans SC5314
Source: Gene Ontology annotations
Aspect: biological process
Evidence codes: IBA biological aspect of ancestor

Genes annotated directly (2):
- CAALFM_C205900WA (SUMO ligase): involved in, IBA
- CAALFM_C406150CA (uncharacterized protein): involved in, IBA

Further genes annotated to more specific terms (2):
CAALFM_C402820WA, CAALFM_C101180CA

GO term: homologous chromosome pairing at meiosis
The meiotic cell cycle process where side by side pairing and physical juxtaposition of homologous chromosomes is created during meiotic prophase. Homologous chromosome pairing begins when the chromosome arms begin to pair from the clustered telomeres and ends when synaptonemal complex or linear element assembly is complete.
Identifier: GO:0007129
Parent terms: is a chromosome organization involved in meiotic cell cycle; part of homologous chromosome segregation
Child terms with annotated genes: synaptonemal complex assembly (1); chiasma assembly (1)
